Cell type: CD11c cell, Ovary
Species: Mus musculus
Database: CellMarker 2.0
Papers: Mouse Ovarian Cancer Models Recapitulate the Human Tumor Microenvironment and Patient Response to Treatment. Cell reports 2020 (PMID 31940494)
Tissue: Ovary
Condition: normal

Marker genes (3):
- Itgam (integrin alpha M): experiment (PMID 31940494)
- Itgax (integrin alpha X): experiment (PMID 31940494)
- Ptprc (protein tyrosine phosphatase receptor type C): experiment (PMID 31940494)
